Klinefelter's syndrome - male with more than two X chromosomes
Homo sapiens, DisGeNET, all sources

UMLS: C0432474
Class: Congenital Abnormality

Score below 0.1, mostly text-mined (90):
- BRD2 (bromodomain containing 2)
- AR (androgen receptor)
- AMH (anti-Mullerian hormone)
- AZF1
- INSL3 (insulin like 3)
- KLK3 (kallikrein related peptidase 3)
- CFTR (CF transmembrane conductance regulator)
- LEP (leptin)
- MECP2 (methyl-CpG binding protein 2)
- MTHFR (methylenetetrahydrofolate reductase)
- SERPINE1 (serpin family E member 1)
- SHOX (SHOX homeobox)
- XIST (X inactive specific transcript)
- TLR7 (toll like receptor 7)
- AOC1 (amine oxidase copper containing 1)
- AFP (alpha fetoprotein)
- AZGP1 (alpha-2-glycoprotein 1, zinc-binding)
- BBS1 (Bardet-Biedl syndrome 1)
- BRCA2 (BRCA2 DNA repair associated)
- CD40 (CD40 molecule)
- CP (ceruloplasmin)
- CYP19A1 (cytochrome P450 family 19 subfamily A member 1)
- DAZ1 (deleted in azoospermia 1)
- EPO (erythropoietin)
- ESR2 (estrogen receptor 2)
- F2 (coagulation factor II, thrombin)
- F2R (coagulation factor II thrombin receptor)
- F5 (coagulation factor V)
- FMR1 (fragile X messenger ribonucleoprotein 1)
- FSHB (follicle stimulating hormone subunit beta)
- GH1 (growth hormone 1)
- GJA1 (gap junction protein alpha 1)
- GPER1 (G protein-coupled estrogen receptor 1)
- IL4 (interleukin 4)
- INHA (inhibin subunit alpha)
- JAK2 (Janus kinase 2)
- ANOS1 (anosmin 1)
- KCNJ11 (potassium inwardly rectifying channel subfamily J member 11)
- KRT18 (keratin 18)
- LHCGR (luteinizing hormone/choriogonadotropin receptor)
- MAOA (monoamine oxidase A)
- MT-ND6 (mitochondrially encoded NADH dehydrogenase 6)
- NFKB1 (nuclear factor kappa B subunit 1)
- OTC (ornithine transcarbamylase)
- SERPINA1 (serpin family A member 1)
- PLAG1 (PLAG1 zinc finger)
- POMC (proopiomelanocortin)
- PRL (prolactin)
- PROS1 (protein S)
- RAD9A (RAD9 checkpoint clamp component A)
- RBMY1HP (RNA binding motif protein Y-linked family 1 member H, pseudogene)
- SHBG (sex hormone binding globulin)
- SLC6A8 (solute carrier family 6 member 8)
- SOAT1 (sterol O-acyltransferase 1)
- SOX9 (SRY-box transcription factor 9)
- SRY (sex determining region Y)
- SST (somatostatin)
- STAR (steroidogenic acute regulatory protein)
- AURKC (aurora kinase C)
- VAMP7 (vesicle associated membrane protein 7)
- TRH (thyrotropin releasing hormone)
- UCHL1 (ubiquitin C-terminal hydrolase L1)
- USH2A (usherin)
- KDM6A (lysine demethylase 6A)
- VTN (vitronectin)
- KDM5C (lysine demethylase 5C)
- TNFSF11 (TNF superfamily member 11)
- DLK1 (delta like non-canonical Notch ligand 1)
- NR1I2 (nuclear receptor subfamily 1 group I member 2)
- ARHGEF7 (Rho guanine nucleotide exchange factor 7)
- NPEPPS (aminopeptidase puromycin sensitive)
- RABGAP1L (RAB GTPase activating protein 1 like)
- G3BP1 (G3BP stress granule assembly factor 1)
- EBP (EBP cholestenol delta-isomerase)
- JTB (jumping translocation breakpoint)
- IL1RAPL1 (interleukin 1 receptor accessory protein like 1)
- WDHD1 (WD repeat and HMG-box DNA binding protein 1)
- LDOC1 (LDOC1 regulator of NFKB signaling)
- QPCT (glutaminyl-peptide cyclotransferase)
- PSAT1 (phosphoserine aminotransferase 1)
- SOST (sclerostin)
- ASCC1 (activating signal cointegrator 1 complex subunit 1)
- PCDH19 (protocadherin 19)
- GAS5 (growth arrest specific 5)
- SLC52A2 (solute carrier family 52 member 2)
- HENMT1 (HEN methyltransferase 1)
- HT (Hashimoto thyroiditis)
- PWAR1 (Prader Willi/Angelman region RNA 1)
- LINC01569 (long independently transcribed non-coding RNA 1569)
- H3P40 (H3 histone pseudogene 40)
